microRNA set: RP11-65J3.1
Species: Homo sapiens
Database: miEAA, NPInter mature

microRNAs (1):
- hsa-miR-106a-3p
